microRNA set: UCUGUAA
Species: Mus musculus
Database: miEAA, miRBase Seed family mature

microRNAs (1):
mmu-miR-7660-3p
